congenital diarrhea 6
Danio rerio, Alliance of Genome Resources disease annotations

A congenital diarrhea characterized by mild, early-onset chronic diarrhea that has material basis in heterozygous mutation in the GUCY2C gene on chromosome 12p12.

Identifier: DOID:0060780
Synonyms: chronic diarrhea due to guanylate cyclase 2C overactivity; chronic diarrhoea due to guanylate cyclase 2C overactivity; congenital diarrhoea 6; DIAR6; diarrhea 6
Parent terms: is a autosomal dominant disease; is a congenital diarrhea
Evidence codes: IEA electronic annotation

Associated genes (2):
- gucy2ca (guanylate cyclase 2Ca): implicated via orthology, IEA based on GUCY2C (Hsa)
- gucy2cb (guanylate cyclase 2Cb): implicated via orthology, IEA based on GUCY2C (Hsa)
